Organism: Gallus gallus
Source: Gene Ontology annotations
Aspect: cellular component
Evidence codes: IEA electronic annotation

Genes annotated directly (3):
- VANGL2 (VANGL planar cell polarity protein 2): located in, IEA
- LRRC6 (leucine rich repeat containing 6): is active in, IEA
- MYO7B (myosin VIIB): located in, IEA

GO term: apical cytoplasm
The region of the cytoplasm located at the apical side of the cell. Used in reference to animal polarized epithelial cells.
Identifier: GO:0090651
Parent terms: is a cellular anatomical structure; part of cytoplasm; part of apical part of cell
